# nucleate erythrocyte development

Organism: Bos taurus
Source: Gene Ontology annotations
Aspect: biological process
Evidence codes: IBA biological aspect of ancestor

The process aimed at the progression of a nucleate erythrocyte over time, from initial commitment of the cell to a specific fate, to the fully functional differentiated cell.

Genes annotated directly (1):
- SMIM1 (small integral membrane protein 1): involved in, IBA

Identifier: GO:0048823
Synonyms: nucleate RBC development; nucleate red blood cell development
Parent terms: is a erythrocyte development; part of nucleate erythrocyte differentiation
